Organism: Homo sapiens
Source: ChEA3 tissue library, adipose
Content: genes co-expressed with the factor in samples of this tissue

Co-expressed genes (300):
TBPL1 HOMER1 SMIM13 ARL6 G3BP2 NIPA2 SPRTN MAPK6 TRIM37 FBXO45 CARNMT1 GIN1 ZUP1 PNPLA8 PRMT9 TMTC3 SLC16A1 SOX4 PHTF1 RAB10 MEX3C NANP TIPRL YEATS4 TRMT10C
ZNF229 UBE2W ANKRD13C DNAJB9 DNAAF2 ATAD1 ACSL3 TDG RDH11 UBE2D1 YME1L1 MED31 C6orf120 SMG8 GSPT2 VTA1 MOB4 SRP54 DCAF13 GZF1 IPO7 PANK3 GDF11 DHX15 KBTBD6
DDX20 PHF23 NRBF2 EIF2S1 CASP6 PPP4R2 ZMPSTE24 NOC3L SLC39A6 CLDN12 PIGN GPX7 MINPP1 DCPH1 TNPO1 DNAJA1 MRPS35 DYRK3 PIGK BTG3 TMEM117 SMARCA1 COPB1 AMD1 PTPRK
DHX32 SLC71A1 STARD4 FSBP CRK ACSL4 RP11-80H18.3 RPE CAND1 PRMT6 LSM11 TWSG1 POLR3B NDFIP2 KIAA1586 ERGIC2 COPB2 ABCE1 IBTK KBTBD8 TNFSF4 TAF13 ZNF610 SLC30A6 RABIF
NKRF SC5D TMEM263 CHUK UPRT NUFIP1 FBXO33 RDH14 CISD1 CLPX TRAF4 INTS13 PPP2CA SIX4 RBM18 YIPF5 MSMO1 ARL5B GTPBP4 GLMN RBM24 IDI1 DCUN1D5 RANBP6 CCDC126
FAM171B TMEM217 PKIA AP4E1 VEPH1 RLIG1 SQLE HSPA13 THAP1 ATP6V1G1 GTPBP8 USP38 BZW1 TBC1D19 CUL2 CDC50A TMEM184C PFKFB2 MTPN ASF1A ITFG1 OSTC RAP1GDS1 LRRC8D MAP2K4
INSIG1 NUDCD1 CSNK1A1 SELENOT METAP1 CLP1 PGRMC1 NAA15 ATP6V1D POLR2B MRPL50 DYNC1LI1 HSPE1-MOB4 HMGCR SMPDL3A CAAP1 FADS1 PUS3 PRUNE2 CLIC4 EEF1E1 CCNG1 GPX8 STK17A RFK
CDC40 RMDN2 THNSL1 SNX25 DESI2 COQ2 HSD17B12 MSANTD4 PEX12 CCT2 MTFR1 PLAA TWF1 VPS37A SHLD3 CSNK1G3 RAB23 MBLAC2 MFAP3L MAIP1 PAK1IP1 FAS HARBI1 TRIM5 SPTY2D1
CTD-2021K4.1 CEP15 TMED7 NAA30 ECHDC1 CPS1 HSPH1 TMCO1 EIF1AXP1 ZMAT3 NPTN LACC1 GDE1 WASF1 RCN2 RAB1A SH3PXD2A UTP23 FAF2 LYPLA1 SEC23B TMEM167A KLHL9 MICU2 MED21
SRPK2 CEP19 ABCD3 DLAT CYCS AL022067.1 ALG2 ZNF214 BAG2 EXTL2 FOXD1 CHIA PANX1 RBBP9 SNTB1 UBFD1 SRPRB AKAP3 ZBED8L GTF2F2 LEMD3 TEX30 FKBP14 ABHD17C CAPRIN1
DDX21 DPY19L1 TBK1 ARMC1 GCC1 HIF1A WDCP TMEM39A FADS2 MME COL5A2 TDO2 STT3B TRIM23 NUDT4B NUDT4P2 ARF4 CNIH1 WDR12 TXNDC9 MED19 MSL3B GFM2 SGMS2 MINAR1
NIP7 SERP1 PPIL4 ACTR10 MRPL44 MAK16 ATP2C1 RP2 SEC23A EIF4EP2 ABCA4 ASAH2 SPATA31H1 ARL1 PSMC1P1 ZNF146 SLCO4C1 SSR3 ORC5 DHFR2 C5orf15 MIB1 LRRC42 SDF2 SSR1

Transcription factor: THAP2 (THAP domain containing 2)
